Organism: Rattus norvegicus
Source: Gene Ontology annotations
Aspect: biological process
Evidence codes: IDA direct assay; IEA electronic annotation; ISO sequence orthology; ISS sequence or structural similarity

Genes annotated directly (3):
- Syt11 (synaptotagmin 11): involved in, ISO
- Syt7 (synaptotagmin 7): involved in, IDA PMID:10725327; IDA PMID:11511344; IEA; ISO
- Arl8b (ARF like GTPase 8B): involved in, ISS; IEA; ISO

GO term: calcium ion regulated lysosome exocytosis
The process of secretion by a cell that results in the release of intracellular molecules contained within a lysosome by fusion of the vesicle with the plasma membrane of a cell, induced by a rise in cytosolic calcium-ion levels.
Identifier: GO:1990927
Parent terms: is a calcium-ion regulated exocytosis
